Organism: Mus musculus
Source: RegNetwork

Targets (18):
- Amd1 (S-adenosylmethionine decarboxylase 1)
- Mat2b (methionine adenosyltransferase 2 non-catalytic beta subunit methionine)
- Mat1a (methionine adenosyltransferase 1A)
- Mat2a (methionine adenosyltransferase 2A)
- Ehmt2 (euchromatic histone lysine N-methyltransferase 2)
- Dnmt3b (DNA methyltransferase 3B)
- Ahcyl1 (S-adenosylhomocysteine hydrolase-like 1)
- Ahcyl2 (S-adenosylhomocysteine hydrolase-like 2)
- Pou5f1 (POU domain, class 5, transcription factor 1)
- Ehmt1 (euchromatic histone methyltransferase 1)
- Dnmt3l (DNA methyltransferase 3-like)
- Nanog (Nanog homeobox)
- Nr6a1 (nuclear receptor subfamily 6, group A, member 1)
- Ezh2 (enhancer of zeste 2 polycomb repressive complex 2 subunit)
- H3f3a (H3.3 histone A)
- Dnmt1 (DNA methyltransferase 1)
- Setdb1 (SET domain, bifurcated 1)
- Ahcy (S-adenosylhomocysteine hydrolase)

Regulator: Dnmt3a (DNA methyltransferase 3A)
